# GOBP_POSITIVE_REGULATION_OF_NUCLEAR_RECEPTOR_MEDIATED_GLUCOCORTICOID_SIGNALING_PATHWAY

Organism: Mus musculus
Source: MSigDB 2026.2.Mm, GO biological process

positive regulation of nuclear receptor-mediated glucocorticoid signaling pathway

Members (7):
- Bdnf (brain derived neurotrophic factor)
- Lmo3 (LIM domain only 3)
- Ncoa2 (nuclear receptor coactivator 2)
- Nr3c1 (nuclear receptor subfamily 3, group C, member 1)
- Ntrk2 (neurotrophic tyrosine kinase, receptor, type 2)
- Ppp5c (protein phosphatase 5, catalytic subunit)
- Psmc3ip (proteasome (prosome, macropain) 26S subunit, ATPase 3, interacting protein)

Exact source: GO:2000324
